Organism: Homo sapiens
Source: Enrichr library Rummagene signatures
Set type: gene sets mined from supplementary tables of open-access papers
Resource: https://rummagene.com/

Labelled up (42):
TAMALIN, DLGAP5, CLIC4, FOSB, CENPN, CDK1, CFH, ANXA2P2, CKS1B, FN1, CENPW, FOS, BUB1, CDC6, DSG2, BCAT1, CPED1, GYPA, GTSF1, ANXA2, ALDH1A2, CA8, CCNB2, CCL22, CDC45,
APOC1, ANLN, KNL1, GALNT5, ATP6V0A1, GYPE, ACSM3, CDC42BPA, DTL, GYPB, CCNA2, CD86, HBZ, EXO1, CYP51A1, CKS2, CCNB1

Gene list: PMC5865158-41467 2018 3618 MOESM3 ESM.xlsx-Sheet1-List Of Up-Regulated Genes In HTA Data
Study: PMC5865158
